glucoseinduced
Homo sapiens, Harmonizome dataset GeneRIF Biological Term Annotations

Set type: biological term
Association: gene-biological term associations from literature-supported statements describing functions of genes
Measurement: association by literature curation

Genes (74):
RAB34, PFKFB3, IGFBP2, IGF1R, CCL2, CLTRN, VCAM1, TGM2, SLC22A2, BDKRB1, FOXO1, RHOA, PRKAB1, CACNA1D, SYK, MAP3K5, UNC13B, CDKN2B, ICAM1, APOA1, ADIPOQ, GCG, SRI, IGF1, EDN1,
BDKRB2, PTGS2, TGFB1, PTPRN, PPARG, SLC5A2, MLXIPL, SLC19A2, GCK, GDNF, ABCA1, EPO, GAPDH, BCL6, MIR21, AGER, IRS1, NLRP3, TXNIP, MAPK7, SLC19A3, RASA1, HIF1A, PFKFB2, PIK3CG,
ATM, TP53, SOCS1, GDF15, SIAH1, PIM1, MIF, MIR29A, AGT, INS, RET, CCN2, SLC22A1, SIRT3, MTOR, FN1, P2RX4, TRPC6, CCL20, IL1B, MSR1, ALDOB, SIRT1, MAPK14
